UGACCUA
Homo sapiens, miEAA, miRBase Seed family mature

microRNAs (2):
hsa-miR-192-5p, hsa-miR-215-5p
